# F-actin capping protein complex

Organism: Rattus norvegicus
Source: Gene Ontology annotations
Aspect: cellular component
Evidence codes: IBA biological aspect of ancestor; IEA electronic annotation; ISO sequence orthology

A heterodimer consisting of alpha and beta subunits that binds to and caps the barbed ends of actin filaments, thereby regulating the polymerization of actin monomers but not severing actin filaments.

Genes annotated directly (5):
- Capza1 (capping actin protein of muscle Z-line subunit alpha 1): part of, IEA; IBA; ISO
- Capza2 (capping actin protein of muscle Z-line subunit alpha 2): part of, IEA; IBA; ISO
- Capzb (capping actin protein of muscle Z-line subunit beta): part of, IEA; IBA; ISO
- Capza3 (capping actin protein of muscle Z-line subunit alpha 3): part of, IEA; IBA
- 4933400A11Rik: part of, IEA; IBA

Genes annotated directly: part of, ISO (4):
- Add1 (adducin 1)
- Add2 (adducin 2)
- Carmil2 (capping protein regulator and myosin 1 linker 2)
- Mtpn (myotrophin)

Identifier: GO:0008290
Parent terms: is a protein-containing complex; part of actin cytoskeleton
